Gene list: PMC8329233-41598 2021 95122 MOESM17 ESM.xlsx-Rod Down-Gene
Species: Homo sapiens
Database: Enrichr library Rummagene signatures
Study: PMC8329233
Set type: gene sets mined from supplementary tables of open-access papers
Resource: https://rummagene.com/

Labelled down (22):
- NTM (neurotrimin)
- KCNJ14 (potassium inwardly rectifying channel subfamily J member 14)
- ELOVL4 (ELOVL fatty acid elongase 4)
- NR2E3 (nuclear receptor subfamily 2 group E member 3)
- DDC (dopa decarboxylase)
- RP1 (RP1 axonemal microtubule associated)
- ROM1 (retinal outer segment membrane protein 1)
- CNGA1 (cyclic nucleotide gated channel subunit alpha 1)
- PRPH2 (peripherin 2)
- GNAT1 (G protein subunit alpha transducin 1)
- GNGT1 (G protein subunit gamma transducin 1)
- REEP6 (receptor accessory protein 6)
- PDE6B (phosphodiesterase 6B)
- GNB1 (G protein subunit beta 1)
- CNGB1 (cyclic nucleotide gated channel subunit beta 1)
- RHO (rhodopsin)
- PDE6G (phosphodiesterase 6G)
- PDE6A (phosphodiesterase 6A)
- SAG (S-antigen visual arrestin)
- NEUROD1 (neuronal differentiation 1)
- NRL (neural retina leucine zipper)
- RDH12 (retinol dehydrogenase 12)
